Gene list: Increased Fasting Circulating Glucose Level MP:0013279
Species: Mus musculus
Database: Enrichr library MGI Mammalian Phenotype Level 4 2024
Set type: genes associated with a phenotype
Resource: http://www.informatics.jax.org/

Genes (254):
Abca7 Abcd3 Abi2 Abtb1 Adgrf5 Adora2b Agl Agpat4 Aifm3 Aldh1b1 Alms1 Alx3 Angptl3 Ankib1 Ap3s1 Ap4e1 Appl1 Arnt2 Arrdc1 Ash1l Aspa Atf2 Atp2a2 Atp5mc2 Bach1
Baiap2l1 Bbs5 Bcl11b Blcap Bola1 Bscl2 Btbd9 Btg2 C1qtnf5 Cacna2d1 Cand1 Ccdc120 Ccnd2 Cd33 Cdc20 Cdc34 Cdk5rap3 Cenpe Cep126 Cep57l1 Cfb Chrdl1 Cidec Cinp Clcnka
Col18a1 Coq6 Cox7c Cpe Crx Cul4a Cxcr1 Cyb561a3 Cyp17a1 Cyp19a1 Cyp4b1 D630045J12Rik Daam2 Dbn1 Dhx30 Dlgap2 Dmwd Dnaja4 Dnajb7 Dnajc30 Dnajc5g Dnase1l2 Dtnbp1 Duox2 Duoxa2
Dynlrb2 Efna5 Lbp Eif4g1 Eif4g2 Elovl5 Emc4 Enho Epb41l1 Epha5 Ercc5 Evl Exosc3 Faah Fam186b Far2 Farp1 Fbf1 Fbxo11 Fibin Fndc4 Fshr Gad2 Gbp2b Gdpd2
Gfpt2 Gigyf2 Gimap6 Glp1r Gngt2 Gpatch4 Gpnmb Gpr142 Grik3 H1f10 Herc1 Hipk3 Hnf1b Hsd17b8 Hsf5 Hspb3 Hycc1 Ifi204 Igsf11 Impact Ing5 Insig1 Insm2 Ipo11 Iqsec3
Irag1 Kcnh3 Kcnh6 Kcnn4 Knstrn Kntc1 Lamp5 Laptm4a Lcn2 Lep Lepr Letmd1 Lonrf2 Loxl1 Lpar1 Ltbp2 Lyst Macrod2 Gck Marchf3 Mbd6 Mcu Mdk Med11 Mettl6
Mfap2 Mgme1 Mlx Atr Mocs2 Mrpl22 Mtnr1b Myh10 Nae1 Nagk Nat8 Ncoa5 Nek2 Nol8 Nrcam Nrsn1 Nsun5 Nudt13 Nxn Ogn Pacsin2 Parp1 Pate4 Pcgf1 Pcsk5
Pdia6 Pdpr Pfkfb2 Pip4k2c Pitx3 Plcz1 Pparg Ppp2r1b Ppp2r2b Ppp6c Prdx3 Prkab1 Prpf4b Pskh1 Ptch2 Pudp Pycr2 Rab34 Rad1 Ralgapa1 Rilpl1 Rilpl2 Rin3 Rnf123 Rnf14
Zfp36 Rspo4 Rxfp4 Sack1d Sdhb Sebox Sec14l1 Sfxn1 Shisal1 Siva1 Slc25a46 Slc2a2 Slc30a2 Slc39a4 Slc44a4 Slc50a1 Snca Sox30 Spag4 Spart Spryd4 Stag3 Stk33 Stk38 Strn3
Stx16 Stx19 Syce1 Taf15 Tg Tmprss2 Tmprss6 Tnks Tns3 Lcp1 Trappc9 Trim37 Trim39 Trip13 Trpc4ap Tspan18 Ttbk1 Uchl3 Uri1 Vkorc1l1 Vwa8 Washc4 Wdr36 Wdr6 Ylpm1
Zdhhc2 Zfp787 Zgpat ZNF251
